BENPERIDOL
Homo sapiens, DSigDB

Evidence: PubChem bioassay activity

Targets (7):
- CYP2D6 (cytochrome P450 family 2 subfamily D member 6 (gene/pseudogene)): Potency 6.3096 uM
- ABCB1 (ATP binding cassette subfamily B member 1)
- DRD2 (dopamine receptor D2)
- DRD3 (dopamine receptor D3)
- DRD1 (dopamine receptor D1)
- CHRM4 (cholinergic receptor muscarinic 4)
- AHR (aryl hydrocarbon receptor): AhR Potency (uM) 10.1235 uM
